Disease: autoimmune gastritis
Species: Homo sapiens
Database: Alliance of Genome Resources disease annotations
Description: An autoimmune disease of gastrointestinal tract that is located in the stomach.
Identifier: DOID:0040090
Parent terms: is a autoimmune disease of gastrointestinal tract; is a stomach disease
Evidence codes: IDA direct assay

Associated genes (1):
- ATP4B (ATPase H+/K+ transporting subunit beta): implicated, IDA PMID:7517707
